Organism: Homo sapiens
Source: Gene Ontology annotations
Aspect: biological process
Evidence codes: IEA electronic annotation; ISS sequence or structural similarity; NAS non-traceable author statement

Genes annotated directly (3):
- AMH (anti-Mullerian hormone): involved in, NAS PMID:34155118; ISS; IEA
- AMHR2 (anti-Mullerian hormone receptor type 2): involved in, NAS PMID:34155118
- HYAL3 (hyaluronidase 3): involved in, ISS; IEA

Complexes and other annotated entities (1):
- AMH-AMHR2 reproduction development complex: involved in, NAS PMID:34155118

GO term: negative regulation of ovarian follicle development
Any process that stops, prevents or reduces the frequency, rate or extent of ovarian follicle development.
Identifier: GO:2000355
Parent terms: is a negative regulation of developmental process; is a regulation of ovarian follicle development
Regulates: negatively regulates ovarian follicle development
